Organism: Mus musculus
Source: DIANA-TarBase v9

Targets supported by HITS-CLIP (2):
- Mga (MAX gene associated)
- Snd1 (staphylococcal nuclease and tudor domain containing 1)

microRNA: mmu-miR-676-5p
